Organism: Homo sapiens
Source: miEAA, miRPathDB GO Biological process mature

microRNAs (40):
hsa-let-7f-2-3p hsa-miR-1181 hsa-miR-124-3p hsa-miR-125a-5p hsa-miR-126-3p hsa-miR-128-3p hsa-miR-130a-3p hsa-miR-133a-3p hsa-miR-133b hsa-miR-135a-5p hsa-miR-138-5p hsa-miR-139-5p hsa-miR-145-5p hsa-miR-148a-3p hsa-miR-155-5p hsa-miR-182-5p hsa-miR-184 hsa-miR-185-5p hsa-miR-196b-3p hsa-miR-200b-3p hsa-miR-200c-3p hsa-miR-206 hsa-miR-21-5p hsa-miR-22-3p hsa-miR-223-3p
hsa-miR-26a-5p hsa-miR-29a-3p hsa-miR-29b-3p hsa-miR-3177-3p hsa-miR-3201 hsa-miR-339-3p hsa-miR-33a-5p hsa-miR-33b-5p hsa-miR-34a-5p hsa-miR-422a hsa-miR-429 hsa-miR-4791 hsa-miR-486-5p hsa-miR-625-3p hsa-miR-96-5p

microRNA set: cellular response to peptide hormone stimulus
